GO term: propionyl-CoA carboxylase activity
Species: Rattus norvegicus
Database: Gene Ontology annotations
Description: Catalysis of the reaction: ATP + propanoyl-CoA + HCO3- = ADP + phosphate + (S)-methylmalonyl-CoA.
Identifier: GO:0004658
Parent terms: is a CoA carboxylase activity
Aspect: molecular function
Evidence codes: IBA biological aspect of ancestor; IEA electronic annotation; ISO sequence orthology; ISS sequence or structural similarity; TAS traceable author statement

Genes annotated directly (2):
- Pccb (propionyl-CoA carboxylase subunit beta): enables, TAS PMID:3464942; IEA; ISS; IBA; 1 more
- Pcca (propionyl-CoA carboxylase subunit alpha): enables, TAS PMID:2745462; IEA; ISS; IBA; 1 more
